dynamin family protein polymerization involved in mitochondrial fission (GO:0003374)
Danio rerio, FishEnrichr library GO Biological Process 2018

Set type: genes annotated to a Gene Ontology biological process

Genes (11):
mxe mxb dnm1l mxf mxa si:dkey-32e23 opa1 si:dkeyp-110c12 mxd mxg mxc
